Paracoccus haeundaensis: curated Gene Ontology annotations
Source: UniProt-GOA
Evidence codes: IDA direct assay

geranylgeranyl diphosphate synthase activity (molecular function, GO:0004311)
- crtE (Geranylgeranyl diphosphate synthase): enables, IDA PMID:23493556

geranylgeranyl diphosphate biosynthetic process (biological process, GO:0033386)
- crtE: involved in, IDA PMID:23493556
